# spermatid development

Organism: Gallus gallus
Source: Gene Ontology annotations
Aspect: biological process
Evidence codes: IBA biological aspect of ancestor; IEA electronic annotation; ISS sequence or structural similarity

The process whose specific outcome is the progression of a spermatid over time, from its formation to the mature structure.

Genes annotated directly (1):
- PIWIL1 (piwi like RNA-mediated gene silencing 1): involved in, ISS; IEA

Genes annotated directly: involved in, IBA (6):
CCDC42, RSPH1, SEC23IP, SYCP3, TSSK6, TSSK6L

Genes annotated directly: involved in, IEA (13):
ACRBP, ADGRG2, CCDC146, CEP57, FXR1, MEIOC, NME5, PDCL2, PLD6, SOX30, SPATA16, TDRD5, YTHDC2

Genes annotated directly: involved in, IBA; IEA (4):
- CDYL (chromodomain Y-like)
- RFX2 (regulatory factor X2)
- TSSK3 (testis specific serine kinase 3)
- ADGB (androglobin)

Further genes annotated to more specific terms (49):
- A0A3Q2UBU5
- A0A8V0X2W5
- A0A8V0XLS7
- A0A8V1ADX9
- ABHD2 (abhydrolase domain containing 2)
- AGFG1 (ArfGAP with FG repeats 1)
- ARMC2 (armadillo repeat containing 2)
- C1HXORF59 (chromosome 1 open reading frame, human CXORF59)
- CEP131 (centrosomal protein 131)
- CFAP20 (cilia and flagella associated protein 20)
- CFAP206 (cilia and flagella associated protein 206)
- CFAP43 (cilia and flagella associated protein 43)
- CFAP44 (cilia and flagella associated protein 44)
- CFAP54 (cilia and flagella associated protein 54)
- CFAP58 (cilia and flagella associated protein 58)
- CFAP61 (cilia and flagella associated protein 61)
- CFAP65 (cilia and flagella associated protein 65)
- CFAP97D1 (CFAP97 domain containing 1)
- CFTR (cystic fibrosis transmembrane conductance regulator)
- CHD5 (chromodomain helicase DNA binding protein 5)
- DNAH1 (dynein axonemal heavy chain 1)
- DNAH12 (dynein, axonemal, heavy chain 12)
- DNAH3 (dynein axonemal heavy chain 3)
- DNALI1 (dynein axonemal light intermediate chain 1)
- DRC7 (dynein regulatory complex subunit 7)
- DZIP1 (DAZ interacting zinc finger protein 1)
- IFT81 (intraflagellar transport 81)
- IQCG (IQ motif containing G)
- LOC425470 (zona pellucida-binding protein 2-like)
- LRRC46 (leucine rich repeat containing 46)
- MEIG1 (meiosis/spermiogenesis associated 1)
- MNS1 (meiosis specific nuclear structural 1)
- P15340
- PLN (phospholamban)
- PYGO1 (pygopus family PHD finger 1)
- RNF8 (ring finger protein 8)
- SLC26A3 (solute carrier family 26 member 3)
- SLC9A8 (solute carrier family 9 member A8)
- SPACA1 (sperm acrosome associated 1)
- SPAG17 (sperm associated antigen 17)
- SPEF2 (sperm flagellar 2)
- TPGS1 (tubulin polyglutamylase complex subunit 1)
- TTC12 (tetratricopeptide repeat domain 12)
- TTLL1 (tubulin tyrosine ligase like 1)
- TTLL5 (tubulin tyrosine ligase like 5)
- VPS13B (vacuolar protein sorting 13 homolog B)
- ZMYND12 (zinc finger MYND-type containing 12)
- ZPBP1 (zona pellucida binding protein 1)
- ZPBP2 (zona pellucida binding protein 2)

Identifier: GO:0007286
Synonyms: spermatid cell development; spermiogenesis
Parent terms: is a germ cell development; part of spermatid differentiation
Child terms with annotated genes: acrosome assembly (15); spermatid nucleus differentiation (6); sperm individualization (1); sperm capacitation (5); sperm flagellum assembly (30); manchette assembly (3); intramanchette transport (1)
